apicolateral plasma membrane
Danio rerio, Gene Ontology annotations

The apical end of the lateral plasma membrane of epithelial cells.

Identifier: GO:0016327
Synonyms: apical lateral plasma membrane
Parent terms: is a plasma membrane region
Aspect: cellular component
Evidence codes: IEA electronic annotation

Genes annotated directly (2):
- palm1a (paralemmin 1a): located in, IEA
- palm1b (paralemmin 1b): located in, IEA
